Organism: Homo sapiens
Source: Enrichr library Rummagene kinases
Set type: gene sets mined from supplementary tables of open-access papers
Resource: https://rummagene.com/

Genes (17):
DBN1, DDX41, DOK3, F12, FAM193B, GRK6, LMAN2, MXD3, NSD1, PDLIM7, PFN3, PRELID1, PRR7, RAB24, RGS14, SLC34A1, TMED9

Gene set: PMC5189935-pmed.1002201.s013.xlsx-HR HER2- Amplification-5Q35 3 ERBB2
Study: PMC5189935
